Organism: Homo sapiens
Source: Harmonizome dataset PFOCR Pathway Figure Associations 2024
Set type: pathway
Association: protein-pathway associations extracted from figures in published literature
Measurement: association by literature curation

Genes (12):
CCL17, CD4, CXCR3, IFNG, IL33, IL4R, IRF3, MYD88, TAB2, TNF, TRAF3, TRAF6

Gene list: PMC10855920__F4
Molecular pathways hypothesized to be involved in the pathogenesis of nonspecific orbital inflammation (Pathway Figure Optical Character Recognition, )
Study: PMC10855920
Link: https://pfocr.wikipathways.org/figures/PMC10855920__F4.html
